# UAAGGCA

Organism: Gallus gallus
Source: miEAA, miRBase Seed family mature

microRNAs (2):
gga-miR-124a-3p gga-miR-124b
